Streptomyces sanglieri: curated Gene Ontology annotations
Source: UniProt-GOA
Evidence codes: IDA direct assay

glycerophosphocholine cholinephosphodiesterase activity (molecular function, GO:0047390)
- gpc-cp (phospholipase C): enables, IDA PMID:24211038
